Organism: Homo sapiens
Source: Enrichr library Rare Diseases AutoRIF ARCHS4 Predictions
Set type: genes associated with a disease
Resource: https://amp.pharm.mssm.edu/geneshot/

Genes (200):
CIC, MPRIP, CSRP1, PPP6R2, TTYH3, DAB2IP, SEC61A1, MAFK, PACSIN2, MAFG, EPHX1, ABCD1, TOM1, SNX9, LRP1, KDM5C, REXO1, ZC3H7B, ILRUN, EHD1, BCL3, GNB1, MGRN1, MGAT1, TGOLN2,
SORBS3, GRINA, HTT, TBC1D2B, ARHGEF10L, AKT1, NUMA1, FLII, FURIN, PIP5K1C, CTSZ, C4A, RAB5C, ACADVL, CD81, PHRF1, PLXNB2, CTIF, SIRPA, INF2, MOGS, NPLOC4, GAA, TBC1D9B, ACTN1,
MMP14, ABTB2, MAN2B1, DVL3, SBNO2, ERF, RAPGEF1, SPSB1, ZC3H12A, SLC66A2, SDF4, CDC42BPB, FOSL2, AP3D1, C1S, TNS1, MYH9, NOP9, SPHK1, SLC4A2, CAMTA2, TMBIM1, PRKACA, HDLBP, WDR81,
TNIP1, CHMP4B, SELENOP, MAP4, MYO18A, BAG6, ZNF865, TPCN1, SCAF1, DAPK3, ISY1-RAB43, PTPN23, AGPAT3, MAN2C1, ITIH4, ABR, ABCC1, ZDHHC5, USP19, GRAMD1A, MGAT4B, LAMP1, TMEM127, RRBP1, INPPL1,
PKD1, TNS2, PLXND1, EMILIN1, MAPKAPK2, CLUH, RP11-958N24.1, LASP1, TRIP10, TSPAN4, SUPT6H, PNPLA6, ARHGEF11, ARL8A, C2, MAT1A, RPTOR, PFKFB3, ANAPC2, PKD1P1, ANKRD52, RAB35, NFE2L1, ARHGAP31, ZSWIM8,
DNM2, SKI, FAM20C, KHNYN, KIF1C, IGF2R, ANO6, TMEM259, NCOR2, CAPNS1, USF2, RUSF1, GRN, SNX33, AOX1, ALDH4A1, GAK, UBR4, SPTBN1, NDST1, SMG5, NAGLU, TLN1, PPARD, MINK1,
ARHGEF2, PXDC1, TFE3, SLC12A4, SH3PXD2A, TAOK2, MYO1C, SLC38A10, SRC, SEPTIN9, SYMPK, LAMB2, CMTR1, NFKB2, UPF1, CENPB, LRP10, TMEM63B, WDTC1, LSS, CHPF2, PPP1R9B, CFB, H6PD, RALGDS,
OGFR, INTS1, ATXN7L3, PPP1R12C, TNS3, NUCB1, CLCN7, NEURL4, ATN1, FBRS, ATRN, MAP7D1, SBF1, CLPTM1, ACSM5, TICAM1, TIMP2, MYO9B, PLEKHM2, DOT1L, NBL1, WDR1, SEC16B, SELENON, C1R

Set: Intestinal pseudo-obstruction
